microRNA set: GGAAGCC
Species: Homo sapiens
Database: miEAA, miRBase Seed family mature

microRNAs (1):
- hsa-miR-671-5p
